Set: CIA complex
Species: Homo sapiens
Database: Enrichr library Jensen COMPARTMENTS
Set type: proteins located in a subcellular compartment
Resource: http://compartments.jensenlab.org/

Genes (57):
ABCB7 AGT ALLC APP BCHE CA1 CA3 CA4 CA5A CA6 CA7 CAGE1 CEACAM5 CENPV CIAO1 CIAO2B CIAO3 CIAPIN1 CIC COBL COPA CSNK2B CXCL13 DOCK1 F2
FN1 GLRX HTRA1 ISCA1 LHX5 LXN MMD MMS19 NCK2 NDOR1 NUBP1 NUBP2 PAX2 PAX8 PDPN PEX19 PGP PNO1 PPAN PPAT RAF1 SCARB1 SELPLG SERPINB8 SLC22A4
SLC25A5 SLC38A5 SLC6A5 TDG TFR2 TRIM24 ZBTB22
